Organism: Mus musculus (genes given as human orthologs)
Source: Harmonizome dataset MPO Gene-Phenotype Associations
Set type: phenotype
Association: gene-phenotype associations from phenotyping studies of knockout mice
Measurement: association by various assays depending on phenotype

Genes (45):
ATM, BUB1, BUB1B, BUB3, CACYBP, CDC25A, CDKN1A, CDX2, CHEK1, CHEK2, CUL4A, FANCC, GABPA, HMGN1, HUS1, IFT122, LMNA, MAD1L1, MAD2L1, MAFB, MBD4, MDM2, MRE11, NBN, PARP1,
PARP2, PLK3, PPP5C, PSME3, PTPN6, PTTG1, RAE1, RB1, RNF168, SETD7, SIN3B, SIRT1, SMC1A, SYF2, TP53, TP53BP1, TP53BP2, TPX2, TSPYL2, UIMC1

Gene list: abnormal cell cycle checkpoint function
anomaly in the amount of time spent at the points in the cell cycle (end of G1 phase, end of G2 phase, and during metaphase) which prevent the cell from progressing to the next phase when conditions are unfavorable (Mammalian Phenotype Ontology, MP_0004045)
Link: http://www.informatics.jax.org/searches/Phat.cgi?id=MP:0004045
